Phataginus tetradactyla: curated Gene Ontology annotations
Source: UniProt-GOA
Evidence codes: ISS sequence or structural similarity

NADH dehydrogenase (ubiquinone) activity (molecular function, GO:0008137)
- MT-ND4L (NADH-ubiquinone oxidoreductase chain 4L): enables, ISS
- MT-ND1 (NADH-ubiquinone oxidoreductase chain 1): enables, ISS

mitochondrial electron transport, NADH to ubiquinone (biological process, GO:0006120)
- MT-ND1: involved in, ISS

mitochondrial respiratory chain complex I assembly (biological process, GO:0032981)
- MT-ND1: involved in, ISS

mitochondrial inner membrane (cellular component, GO:0005743)
- MT-ND4L: located in, ISS
- MT-ND1: located in, ISS

respiratory chain complex I (cellular component, GO:0045271)
- MT-ND4L: part of, ISS
